# H-EMC-SS

Organism: Homo sapiens
Source: Harmonizome dataset COSMIC Cell Line Gene Mutation Profiles
Set type: cell line
Association: gene-cell line associations by mutation of gene in cell line
Measurement: gene mutation by data aggregation

disease: chondrosarcoma (Cell Line Ontology, CLO_0003701)

Genes (485):
ABCC1, ABCC11, ABCF2, ABTB2, ACE, ACTA1, ACTRT1, ACTRT2, ADAMTS12, ADAMTS18, ADCY2, ADGRG4, ADH7, ADRB1, AFG2A, AGBL4, AHNAK, AHNAK2, AK3, AKAP13, ALDH1B1, ALMS1, AMER2, AMOTL2, ANK1,
ANK2, ANKRD11, ANKRD24, ANKRD36, ANO7, AP3D1, AP4E1, APCDD1L, ARHGAP20, ARHGEF10L, ARIH2, ARRB2, ASB11, ASIC2, ASPM, ATG2A, ATG9B, ATIC, ATP13A4, ATP5F1A, ATP5PB, ATP6V1B2, ATP9B, ATXN3, B3GALT2,
BARX2, BCAR1, BCL11A, BCL9L, BIRC2, BRD10, BTK, BUD23, CABYR, CACNA1E, CACNG5, CAMKK2, CASP9, CAVIN4, CCDC163, CCR7, CD3D, CD3E, CDC123, CEMIP, CENPF, CEP97, CHD2, CHD6, CHL1,
CHPT1, CHRNE, CHST12, CIDEB, CLCA1, CLCC1, CLCN6, CLDN8, CLEC16A, CLIP2, CNNM2, CNTNAP2, CNTNAP4, COL20A1, COL24A1, COL4A1, COL9A1, COMMD4, COX10, CPA6, CPNE2, CPS1, CR1, CRYBG1, CSMD3,
CSNK1G3, CST7, CT47B1, CTBP2, CWC27, CX3CL1, CYGB, DCST2, DEF6, DHX34, DHX57, DKK1, DLGAP2, DNAH14, DNAH2, DNAH8, DOCK10, DOCK6, DSCAM, DSCAML1, DSEL, DST, DTYMK, ECM1, EFCAB3,
EFHC2, EIF3A, ELOVL2, EML3, ENO4, EP300, EPB41L1, EPC2, ERCC6L2, ERI3, ERO1A, EVI5, EYA4, EYS, F13B, FAAH, FAM111B, FAM186B, FAM193A, FAT4, FBN1, FBP2, FCGBP, FCRL1, FDXR,
FGGY, FITM2, FKBP5, FLYWCH1, FMO4, FREM1, FRMPD3, FRY, FTH1P19, FXR1, GAA, GAD1, GALE, GALNT13, GALNTL5, GIGYF2, GINS1, GJB2, GLTP, GOLGA6C, GP1BA, GPR26, GPR50, GPR82, GRIK3,
GSTA5, GTF2H1, GTF3C1, HARS2, HCLS1, HEMK2, HIP1, HLA-C, HLCS, HMCN1, HOXA1, HSH2D, HSPG2, HTR2B, HYDIN, IFT38, IGFBP4, IL17RC, IMPACT, INHBA, INPP4A, INTS5, ITPRIPL2, JPH2, KANK4,
KAT5, KCNJ2, KCTD18, KIAA1191, KIF1B, KIF26B, KIF4A, KIRREL1, KLHL38, KLRC1, KMT2C, KNTC1, KRT5, KRTAP4-16, KRTAP4-3, KRTAP9-4, LAMB3, LAP3, LARP1, LATS1, LDHD, LIMA1, LIMCH1, LOXL4, LPL,
LRP1, LRRC55, LRRC8D, LRRN3, LYZL2, MAF, MAP2, MAP3K11, MAP4K4, MBD5, MEIS2, MERTK, MKNK2, MMP10, MORN1, MPG, MRGPRD, MRPL58, MUC4, MX1, MYBPC1, MYBPC3, MYH1, MYH11, NASP,
NBPF10, NBPF4, NCK2, NCKAP5L, NEB, NEBL, NECAP1, NEK3, NELFB, NF2, NKAP, NLRP5, NLRX1, NOC4L, NOL11, NOTCH2, NOTCH2NLA, NPLOC4, NPTX1, NRG1, NSMF, NT5C1A, NUP160, NUP210, OCA2,
ODF4, OGFR, OIT3, OLFM2, OPLAH, OR14J1, OR1D5, OR4A5, OR4C12, OR4C16, OR4N4, OR52A4P, OR5K3, OR5M3, OR8D4, ORC4, OTOP3, OTUD3, PADI1, PAF1, PAK6, PALD1, PAM, PAMR1, PCDH11X,
PCDHB3, PCDHGA7, PCDHGA9, PCNT, PDE1A, PDE4A, PDE6A, PGBD2, PHACTR1, PHEX, PHKB, PHKG1, PHLDB2, PHTF1, PIAS3, PID1, PIWIL3, PKD1, PKDREJ, PLCG2, PLEC, PLPP5, PLXDC1, PMS2, POLE,
POLR2A, POLR3E, POLR3F, POM121C, POTEH, POTEI, PPM1D, PPP1R15A, PPP4C, PRAG1, PRAME, PRAMEF1, PREPL, PRR16, PRRC2B, PSD2, PTPN13, PTPRM, PTPRR, PVR, QARS, RAB1A, RAD54L, RAET1L, RALGAPB,
RAVER1, RAX, RBM20, RDH12, REM1, REV3L, RFPL1, RIPPLY1, RLF, RMI1, ROBO1, RPAIN, RRM2, RSPH10B, RSPH14, RSU1, SACK1A, SAFB, SBNO1, SCAMP3, SEC14L6, SEMA4C, SEMA6D, SERPINA3, SFRP1,
SFT2D2, SH3GL3, SHROOM2, SIPA1L3, SLC17A1, SLC23A2, SLC25A34, SLC25A43, SLC29A3, SLC7A2, SLC7A6, SLC9D1, SLCO1B1, SMARCB1, SMPD3, SMPD4, SNAPC4, SOBP, SPARC, SPHKAP, SPTAN1, SPTBN4, SQLE, SREBF1, SRGAP3,
STARD13, STEAP1B, STK17B, STRIP1, STX11, STX18, SUGP1, SYNE1, SYNPO2L, TAS2R10, TAS2R31, TCEAL8, TEX35, TFPI, TGM1, THPO, THSD1, THUMPD3, TIGD3, TMC3, TMEM119, TMEM200C, TMPRSS13, TNFRSF10D, TNK1,
TPBG, TPCN1, TPTE, TRAK2, TRDN, TRIM29, TRIM4, TRMT9B, TRO, TRPC4, TSHZ3, TTC31, TTN, TUBA3D, TUBA3E, TUT7, UACA, UBE2E2, UBXN11, UCHL5, UCP3, UNC45A, USP21, USP8, UTRN,
UTS2B, VCAN, VIT, VTI1A, WDFY3, WDR72, WEE2, WNK1, XRN1, YTHDC2, ZC3H12C, ZDHHC7, ZEB2, ZFHX3, ZNF14, ZNF18, ZNF180, ZNF229, ZNF257, ZNF28, ZNF431, ZNF454, ZNF470, ZNF510, ZNF516,
ZNF518B, ZNF530, ZNF556, ZNF568, ZNF623, ZNF750, ZNF775, ZNF792, ZNF860, ZNRF4
